# positive regulation of lipid transport

Organism: Homo sapiens
Source: Harmonizome dataset GO Biological Process Annotations 2025
Set type: biological process
Association: gene-biological process associations from curated gene annotations
Measurement: association by literature curation

Any process that activates or increases the frequency, rate or extent of the directed movement of lipids into, out of or within a cell, or between cells, by means of some agent such as a transporter or pore. (Gene Ontology, GO_0032370)

Genes (11):
ABCA12 ABCA3 ABCB4 APOE C1D CETP DBI GPNMB PRAP1 PRELID1 TRIAP1

Link: http://amigo.geneontology.org/amigo/term/GO:0032370
